Disease: autosomal recessive distal hereditary motor neuronopathy 1
Species: Rattus norvegicus
Database: Rat Genome Database disease ontology annotations
Description: A spinal muscular atrophy characterized by autosomal recessive inheritance of severe respiratory distress resulting from diaphragmatic paralysis that predominantly involves the upper limbs and distal muscles that has material basis in homozygous or compound heterozygous mutation in the IGHMBP2 gene on chromosome 11q13.
Identifier: DOID:0111064
Synonyms: autosomal recessive distal spinal muscular atrophy 1; autosomal recessive spinal muscular atrophy with respiratory distress; DHMN6; diaphragmatic spinal muscular atrophy; distal hereditary motor neuronopathy, autosomal recessive 1; distal hereditary motor neuronopathy, Harding type VI
Parent terms: is a autosomal recessive distal hereditary motor neuronopathy; is a newborn respiratory distress syndrome
Evidence codes: ISO sequence orthology; ISS sequence or structural similarity

Genes annotated directly (1):
- Ighmbp2 (immunoglobulin mu DNA binding protein 2): ISO from CTD; ISO from OMIM; ISO from ClinVar PMID:11528396; 2 more
